Organism: Homo sapiens
Source: Human Phenotype Ontology gene annotations

Genes with this phenotype in their diseases (5):
- LIG3 (DNA ligase 3): Mitochondrial neurogastrointestinal encephalomyopathy (ORPHA:298, frequent)
- MATR3 (matrin 3): Vocal cord and pharyngeal distal myopathy (ORPHA:600, occasional)
- POLG (DNA polymerase gamma, catalytic subunit): Mitochondrial neurogastrointestinal encephalomyopathy (ORPHA:298, frequent)
- RRM2B (ribonucleotide reductase regulatory TP53 inducible subunit M2B): Mitochondrial neurogastrointestinal encephalomyopathy (ORPHA:298, frequent)
- TYMP (thymidine phosphorylase): Mitochondrial neurogastrointestinal encephalomyopathy (ORPHA:298, frequent)

Further genes annotated to more specific terms (6):
TUBA1A, KIF21A, TUBB3, PHOX2A, COL25A1, TUBB2B

Phenotype: Abnormality of the extraocular muscles
An abnormality of an extraocular muscle.
Identifier: HP:0008049
Parent terms: is a Abnormal ocular adnexa morphology; is a Abnormal axial muscle morphology
Child terms with annotated genes: Congenital fibrosis of extraocular muscles (6); Superior rectus atrophy (2); Abnormal levator palpebrae superioris morphology (6)
